# DMPP CTD 00005865

Organism: Homo sapiens
Source: Enrichr library DSigDB
Set type: genes related to a drug: targets, kinase assay hits, perturbation signatures and literature links
Resource: http://tanlab.ucdenver.edu/DSigDB/DSigDBv1.0/

Genes (12):
CHRNA3, CHRNA2, EHMT2, APOBEC3A, GNAI1, CHRNB4, CHRNB2, CHRNA7, RGS12, CHRNA4, KDM4A, APOBEC3G
